regulation of macrophage cytokine production (GO:0010935)
Mus musculus, miEAA, GO Annotations indirect mature

microRNAs (1):
mmu-miR-124-3p
